# METHACYCLINE HYDROCHLORIDE

Organism: Homo sapiens
Source: Harmonizome dataset DGIdb Drug Targets 2026
Set type: drug
Association: protein-drug associations by data aggregation and curation
Measurement: association by data aggregation

Genes (14):
L3MBTL1 RACGAP1 MRPL36 RPSA THRB POLH RECQL APEX1 POLB FEN1 POLI POLK BAZ2B KDM4A

Link: https://dgidb.org/results?searchType=drug&searchTerms=METHACYCLINE HYDROCHLORIDE
